Gene list: mmu-miR-486a-5p
Species: Mus musculus
Database: Enrichr library miRTarBase 2017
Set type: experimentally supported targets of a microRNA
Resource: http://mirtarbase.mbc.nctu.edu.tw/

Genes (13):
- Niban3 (niban apoptosis regulator 3)
- Aim2 (absent in melanoma 2)
- HLA-A
- Tns3 (tensin 3)
- Maoa (monoamine oxidase A)
- Pten (phosphatase and tensin homolog)
- Zcchc9 (zinc finger, CCHC domain containing 9)
- Shc4 (SHC (Src homology 2 domain containing) family, member 4)
- Pax7 (paired box 7)
- Tbc1d8b (TBC1 domain family, member 8B)
- Cnnm3 (cyclin M3)
- Nkain3 (Na+/K+ transporting ATPase interacting 3)
- Foxo1 (forkhead box O1)
